# Ppfia3

Organism: Mus musculus
Source: miEAA, miRTarBase mature

microRNAs (2):
- mmu-miR-1195
- mmu-miR-3089-5p
